Organism: Homo sapiens
Source: SMPDB, Enrichment Map gene sets

Genes (8):
GNB1, GNG2, HRH1, NFKB1, ITPR1, PRKCB, PLCB1, GNAQ

Pathway: Histapyrrodine H1-Antihistamine Action
Identifier: SMP0058732
